Organism: Rattus norvegicus
Source: Rat Genome Database disease ontology annotations
Evidence codes: ISO sequence orthology; ISS sequence or structural similarity

Genes annotated directly (1):
- Dnah10 (dynein, axonemal, heavy chain 10): ISO from OMIM; ISO from ClinVar PMID:25741868; ISS from MouseDO

Disease: spermatogenic failure 56
A spermatogenic failure characterized by male infertility due to multiple morphologic abnormalities of the flagella with severely reduced sperm motility that has material basis in homozygous or compound heterozygous mutation in the DNAH10 gene on chromosome 12q24.31.
Identifier: DOID:0112336
Synonyms: DNAH10-RELATED CONDITION; SPGF56
Parent terms: is a autosomal recessive disease; is a spermatogenic failure
